Organism: Homo sapiens
Source: ChEA3 tissue library, upper GI
Content: genes co-expressed with the factor in samples of this tissue

Co-expressed genes (300):
MTND5P29, CYP7A1, MTCYBP19, RP11-240E2.2, RP11-473O4.1, RPL12P26, ELOA3BP, UBBP5, HSFX2, SMCO3, CFL1P5, RPL21P126, AP000797.2, RP11-844G16.1, RIT2, RP4-740C4.5, PNMA6A, ADCY2, RPS12P28, TRIM22, TBC1D3P2, AIMP1P1, RPL6P29, COLGALT2, MED7,
CTD-2224J9.4, FOXD4L5, AC073657.1, TCAF1, CLDN22, PIP4P2, LRRC24, BMPER, RPSAP46, TLL2, HEYL, DMRTC2, LSAMP, CCDC30, MARCHF9, SMARCD3, HNRNPDL, NCOA1, TMEM263, C19orf38, COL25A1, SNX25, ZC3H13, SERTAD1, EEF1B2P2,
RPL7P32, DCAF12L2, C18orf54, FRG1DP, RPS4XP8, CDH11, RPL21P104, LZTFL1, TSNAX-DISC1, HDDC2, TUT4, NR2F2, RPL37A, ZSWIM7, RP1-40G4P.1, C10orf143, SDR42E2, TCF4, PLEKHH2, FRG2C, RP11-386M24.1, RPL37AP8, CPT1C, TRA2A, RPL11,
RPLP1, DYRK4, MYCT1, AC006960.5, CENPL, EEF1A1P24, NPAP1P2, RAB8B, C5orf24, PRKD1, WASF4P, MTRNR2L12, LRMDA, PEG10, NSRP1P1, COL5A1, BMP4, DNAH10OS, APPBP2, TMEM229A, MDK, GPC6, CLEC3B, RPS12, RPL15P2,
AP002381.2, RP4-756H11.5, BTK, MOB3B, SP4, TMEM176B, RP11-483K5.2, BEX3, CLEC1A, RPL3P4, TYW5, COL14A1, EXOSC8, RPL7, TCERG1, LRRC17, PJA1, RGPD2, SEPTIN7, LUM, POLR1F, FBXO38, NBPF19, GPRASP2, TM6SF2,
CPXM1, SNAI2, COL9A1, PDE10A, RP11-355O1.7, RPS29, TRAM1L1, RPS15A, RP11-226L15.1, KANSL3, KMT2E, MARCKS, DDX46, ARHGAP33, RSBN1, SCAPER, HIRIP3, TOMM22, PDGFD, CTXND1, RPS25, RPL24, ZEB2, RPL10A, GADD45GIP1,
PMF1, PTCH1, DLK1, SULT1E1, MFAP4, MED30, JARID2, DOC2A, FAM229B, CPAMD8, YJEFN3, JMJD1C, SATB1, RP11-331G2.6, RPL18, GPC3, NDUFB6, RP11-118H4.1, FGF13, HPF1, EPOR, ZNF84, HIKESHI, PHYHD1, RP11-389O22.4,
CIB2, PA2G4P2, RPS19, ADD3, RPS27A, ESD, ERMN, FAM110D, ZNF618, H3-3A, ZNF420, FBXW12, NAALAD2, ZNF528, GTF2F2, ANKRD39, PTN, SH2D6, JHY, AC244489.1, TFPI2, RPL30, TET1, RPS13, SRSF3,
RPL10, RPL22, RPL28, PXDN, SUMO2, SCD5, PXDNL, TRDMT1, CDO1, MTF2, RPS9, RPL34, ZC2HC1A, SLC5A2, AL135791.1, TMCC3, RPL15, SLC6A12, PCDH18, RTTN, RP1-278E11.3, COMMD6, NPIPA8, SLC35E2A, RP11-188I24.1,
TIA1, CAMK2D, RP11-203F10.6, ARID1A, BDH2, RP11-848G14.5, MICA, RASL11B, HSPE1, FAM221B, NELL1, RPS26, MCTS1, BRICD5, SGIP1, DOCK8-AS1, RP11-175B9.3, VEZF1, FKBP7, PHAX, ZNF14, RBM39, PYHIN1, UXT, MAPRE2,
NMUR2, RP11-366M4.1, S1PR2, AC073610.5, TMEM78, PDZRN4, HNRNPA1L3, RPL21P110, ZNF559, FAM90A2P, KRT18P4, NKTR, RPL36A, CNP, RPL39, RPL36, CIRBP, NEK1, AKAP12, CLK1, RPS28, CCNB1IP1, EPC1, PUS3, SNX22,
ASAH2, LSM4, CENPM, C1orf35, PTPRD, STRA6, CCL26, GNG5, SGK3, OLAH, NPIPA7, UQCRHL, CIAO2A, PCGF2, MEIS1, COL1A1, ARHGAP42P5, LSM14A, P3H4, ABRA, EHMT2, SNRPF, RARRES2, CCDC88A, IARS2P1

Transcription factor: ZNF711 (ZFX family zinc finger ZNF711)
